Organism: Rattus norvegicus
Source: miEAA, GO Annotations indirect mature

microRNAs (1):
rno-miR-17-5p

microRNA set: mitochondria-associated endoplasmic reticulum membrane (GO:0044233)
